microRNA set: RBM45
Species: Homo sapiens
Database: miEAA, NPInter mature

microRNAs (23):
- hsa-miR-374b-3p
- hsa-miR-4320
- hsa-miR-361-3p
- hsa-miR-1246
- hsa-miR-625-3p
- hsa-miR-675-3p
- hsa-miR-873-5p
- hsa-miR-569
- hsa-miR-490-3p
- hsa-miR-429
- hsa-miR-4272
- hsa-miR-297
- hsa-miR-19a-3p
- hsa-miR-3149
- hsa-miR-10a-3p
- hsa-miR-628-3p
- hsa-miR-4310
- hsa-miR-548c-3p
- hsa-miR-3171
- hsa-miR-1179
- hsa-miR-3065-3p
- hsa-miR-3134
- hsa-miR-606
